# embryonic developmental delay early emb

Organism: Caenorhabditis elegans
Source: WormBase phenotype annotations

The developmental progression of an early embryo over time, from its formation to its mature structure is delayed compared to control.

Genes whose perturbation gives this phenotype (4):
- ceh-60 (Homeobox protein ceh-60): (allele) WBPaper00065275
- div-1 (DNA polymerase alpha subunit B): (allele) WB:WBVar00145359
- npp-5 (Nuclear pore complex protein 5): (allele) WBPaper00040620
- vrp-1 (Vitellogenin Regulating Protein): (allele) WBPaper00065275

Further genes annotated to more specific terms (5):
kdp-1, npl-4.1, npl-4.2, rnr-1, rpn-3

Identifier: WBPhenotype:0001185
Parent terms: is a developmental delay; is a early embryonic lethal
Child terms with annotated genes: embryo delayed at pronuclear contact early emb (5)
